# Variola virus putative metalloprotease (gene: H1L)

Organism: Homo sapiens
Source: Enrichr library Virus-Host PPI P-HIPSTer 2020
Set type: human proteins that interact, or are predicted to interact, with a virus or viral protein
Resource: http://phipster.org/

Genes (20):
CDK2, GSK3B, TRIB3, ESR1, STAT1, STAT3, GRB2, SRC, YWHAB, CSNK2A1, ELAVL1, YWHAH, ATM, SFN, YWHAQ, YWHAZ, YWHAG, BRCA1, YWHAE, CBX5
